# PE(18:3(9Z,12Z,15Z)/20:4(8Z,11Z,14Z,17Z))

Organism: Homo sapiens
Source: Harmonizome dataset HMDB Metabolites of Enzymes
Set type: metabolite
Association: protein-metabolite associations by manual literature curation
Measurement: association by literature curation

Genes (42):
- PLA2G2F (phospholipase A2 group IIF)
- PLA2G5 (phospholipase A2 group V)
- PLD2 (phospholipase D2)
- PISD (phosphatidylserine decarboxylase)
- ATP8B2 (ATPase phospholipid transporting 8B2)
- PLA2G3 (phospholipase A2 group III)
- ATP10A (ATPase phospholipid transporting 10A (putative))
- PLSCR5 (phospholipid scramblase family member 5)
- PLA2G10 (phospholipase A2 group X)
- PLA2G4A (phospholipase A2 group IVA)
- PLA2G6 (phospholipase A2 group VI)
- ATP8B1 (ATPase phospholipid transporting 8B1)
- ATP11A (ATPase phospholipid transporting 11A)
- PLA2G2D (phospholipase A2 group IID)
- PLD1 (phospholipase D1)
- CEPT1 (choline/ethanolamine phosphotransferase 1)
- PLA2G2E (phospholipase A2 group IIE)
- PLSCR1 (phospholipid scramblase 1)
- ATP10B (ATPase phospholipid transporting 10B (putative))
- PLD3 (phospholipase D family member 3)
- NAPEPLD (N-acyl phosphatidylethanolamine phospholipase D)
- PLTP (phospholipid transfer protein)
- PLA2G4B (phospholipase A2 group IVB)
- ABHD4 (abhydrolase domain containing 4, N-acyl phospholipase B)
- PEBP1 (phosphatidylethanolamine binding protein 1)
- ATP8B3 (ATPase phospholipid transporting 8B3)
- PLA2G12B (phospholipase A2 group XIIB)
- ATP11C (ATPase phospholipid transporting 11C (ATP11C blood group))
- PLA2G1B (phospholipase A2 group IB)
- PLSCR4 (phospholipid scramblase 4)
- PEBP4 (phosphatidylethanolamine binding protein 4)
- ATP10D (ATPase phospholipid transporting 10D (putative))
- ATP11B (ATPase phospholipid transporting 11B (putative))
- PLD4 (phospholipase D family member 4)
- ATP8A1 (ATPase phospholipid transporting 8A1)
- SELENOI (selenoprotein I)
- ATP8B4 (ATPase phospholipid transporting 8B4 (putative))
- PLSCR3 (phospholipid scramblase 3)
- PEMT (phosphatidylethanolamine N-methyltransferase)
- ATP8A2 (ATPase phospholipid transporting 8A2)
- PLSCR2 (phospholipid scramblase 2)
- ATP9A (ATPase phospholipid transporting 9A)

Link: http://www.hmdb.ca/metabolites/HMDB09169
